Organism: Homo sapiens
Source: Gene Ontology annotations
Aspect: cellular component
Evidence codes: IBA biological aspect of ancestor; IDA direct assay; IEA electronic annotation; IMP mutant phenotype

Genes annotated directly (8):
- CENPF (centromere protein F): part of, IMP (part of retinal pigment epithelial cell) PMID:25564561; IEA
- CEP164 (centrosomal protein 164): part of, IDA PMID:23348840; IBA; IEA
- CEP83 (centrosomal protein 83): part of, IDA PMID:23348840; IBA
- CEP89 (centrosomal protein 89): part of, IDA PMID:23348840; IDA PMID:23789104; IBA; IEA
- DZIP1 (DAZ interacting zinc finger protein 1): part of, IEA
- FBF1 (Fas binding factor 1): part of, IDA PMID:23348840; IEA
- NIN (ninein): part of, IBA
- SCLT1 (sodium channel and clathrin linker 1): part of, IDA PMID:23348840

GO term: ciliary transition fiber
A nine-bladed, propeller-like protein complex that links the distal end of the basal body and the cilium to the plasma membrane. Functions in protein sorting and gating (i.e. active and passive transport of proteins in and out of the cilium).
Identifier: GO:0097539
Synonyms: cilial transition fiber; cilial transition fibre; ciliary transition fibre; cilium transition fiber; cilium transition fibre
Parent terms: is a intracellular protein-containing complex; part of cilium
